# CDKL5 (cyclin dependent kinase like 5)

Organism: Homo sapiens
Source: KEA3, STRING library
Content: functional partners from STRING

Associated proteins (618):
A1BG-AS1, ADGRG4, ADGRL2, ADGRV1, ADNP, ADSL, AFF2, AHNAK, AKAP14, ALDH6A1, ALDH7A1, ALG13, ALG2, AMMECR1, AMPH, ANK3, ANKFN1, ANKRD31, ANOS1, AP1S1, AP1S2, AP4E1, APOOL, APPL1, AR,
ARFGEF2, ARFGEF3, ARHGAP6, ARHGEF15, ARHGEF6, ARHGEF9, ARID1B, ARSF, ARSL, ARX, ASB11, ASH1L, ASIC1, ASIC2, ASPG, ASTN1, ASTN2, ATCAY, ATG4A, ATP10A, ATP11C, ATP1A2, ATP1A3, ATP1B4, ATP6AP2,
ATRX, ATXN7, AUTS2, B9D1, BBS5, BCCIP, BCL11B, BCLAF3, BCORL1, BDNF, BEND2, BRAT1, BRINP1, BRWD3, BTBD9, BTD, CA5B, CACNA1A, CACNA1C, CACNA1H, CACNB4, CADPS, CALN1, CAMK4, CARNS1,
CASK, CCRL2, CD99L2, CDCP1, CDH10, CDH6, CDH9, CDKL3, CDR2, CENPF, CEP290, CERT1, CFAP47, CFAP53, CHAD, CHD7, CHD8, CHIC1, CHRNA2, CHRNA4, CHRNA5, CHRNA7, CHRNB2, CILK1, CLCN2,
CLCN4, CLEC10A, CLEC2B, CLEC2D, CLEC3A, CMKLR2, CNDP1, CNKSR2, CNTNAP2, COIL, COMT, COX15, CPXCR1, CREB1, CRH, CSNK1E, CSNK1G1, CSNK1G3, CTNND2, CTPS2, CTSL, CXorf58, CXXC1, CYB561D1, CYFIP1,
CYLC1, CYP26A1, CYP46A1, DACH2, DCAF12L1, DCX, DEPDC5, DHX16, DHX38, DIAPH2, DIPK2B, DLG3, DLG4, DLGAP1, DLGAP2, DLGAP3, DLGAP4, DLX1, DLX5, DLX6, DMAP1, DMD, DNAJC6, DNM1, DNMT1,
DRC1, DRC10, DRC11, DRC2, DRC4, DRP2, DSCAM, DSCAML1, DSCR4, DYNC2LI1, DYRK1A, EBLN2, EDA, EDA2R, EFHC1, EFHC2, EGR2, EHMT1, ELOVL4, EML1, EML2, EMX1, ENOX2, EP400, EP400P1,
EPRS1, ERBB2, ERBB4, ERBIN, ERC2, F8A1, F8A2, F8A3, FANCB, FASTKD4, FBXL4, FBXO38, FGF13, FHDC1, FKBP5, FLNA, FMR1, FOLR1, FOXG1, FOXP1, FOXP2, FRMPD4, FRRS1L, FUNDC1, FXR2,
FXYD1, GABRA1, GABRA3, GABRA5, GABRB3, GABRD, GABRE, GABRG2, GABRG3, GABRQ, GAD1, GAD2, GAMT, GDI1, GDI2, GEMIN8, GIGYF2, GIMAP2, GIMAP5, GIMAP8, GIT1, GLB1L3, GLRA2, GLUD2, GNAO1,
GOLGA6L2, GOLGB1, GPALPP1, GPM6B, GPR143, GPRASP2, GPRIN1, GRIA1, GRIA3, GRID1, GRID2, GRIN1, GRIN2A, GRIN2B, GRM4, GRM5, GRPR, GTF2I, GUCY2F, H1-0, H3-7, H4C1, H4C11, H4C12, H4C13,
H4C14, H4C15, H4C16, H4C2, H4C3, H4C4, H4C5, H4C6, H4C8, H4C9, HCCS, HCFC1, HCFC2, HDAC1, HDX, HECW2, HNRNPU, HOMER1, HSPB3, HUWE1, IFT20, IGF1, IGF2, IGFBP2, IKBKG,
IL1RAPL1, IL4I1, INS, INTU, IQGAP3, IQSEC2, JADE3, JRK, KANSL1, KATNAL2, KCNA1, KCNA2, KCNB1, KCNH1, KCNH5, KCNJ10, KCNJ6, KCNMA1, KCNQ2, KCNQ3, KCNT1, KCNV1, KCTD13, KDM5C, KDM6A,
KIAA1210, KIAA1217, KIAA1328, KIF19, KIF1A, KIF24, KIF2A, KIRREL3, KLF8, KLHL10, KLHL20, KLHL4, KPNA5, KRABD4, LAMA3, LAMA5, LAMC3, LGI1, LHFPL1, LIMCH1, LMO7, LOX, LRFN5, LRMDA, LRRC4,
LRRC4C, LZTS2, LZTS3, MACF1, MAGEC3, MAGI2, MAK, MAOA, MAP6, MAP7D2, MAPK10, MATCAP2, MBD5, MBP, MBTPS2, MCF2L2, MCPH1, MECP2, MED12, MED13L, MED14, MEF2A, MEF2C, MGMT, MID2,
MIPOL1, MKRN3, MKS1, MLH1, MMAA, MOK, MSL3, MTHFR, MTMR8, MTOR, MYCN, MYO10, MYO15A, MYT1L, NAA10, NAV2, NAV3, NAXE, NCAM1, NCKAP1, NCOA1, NCOR2, NDUFAF5, NEGR1, NEK5,
NEK9, NEXMIF, NF1, NHLRC1, NHS, NIPBL, NLGN1, NLGN2, NLGN3, NLGN4X, NOTCH1, NPHP1, NPHP4, NRXN1, NRXN2, NRXN3, NSD1, NTNG1, NTNG2, NTRK3, NXF5, NYX, OCA2, OCRL, OPHN1,
OPRK1, OR10H2, OR8K3, PADI1, PADI2, PADI3, PADI4, PAFAH1B1, PAK3, PALM2AKAP2, PAM, PCDH10, PCDH11X, PCDH19, PCYT1B, PDHA1, PDLIM5, PEG10, PEG3, PGAP2, PGGHG, PHACTR1, PHACTR2, PHKA2, PIGA,
PIN4, PLCB1, PNKP, PNPO, POC1A, POC1B, POGZ, POLG, POMC, PPEF1, PPP2R5D, PRICKLE1, PRKG2, PRODH, PRPSAP1, PRR14, PRRG3, PRRT2, PRUNE1, PTCHD1, PTEN, PTPRM, PTTG1IP, PVALB, PVR,
R3HDM2, RABL6, RAD21, RAI2, RASA1, RASSF3, RBFOX1, RBFOX3, RBSN, RCAN1, RELN, REPS2, RIMKLA, RNF128, RP2, RPAP2, RPGR, RPS6, RPS6KA3, RPS6KA6, RREB1, RS1, RSPH3, RTL1, RTL9,
SCLT1, SCML2, SCN1A, SCN1B, SCN2A, SCN3A, SCN8A, SCN9A, SERAC1, SERPINB2, SERPINB8, SETD5, SEZ6, SGSH, SHANK1, SHANK2, SHISA9, SHTN1, SIM1, SIN3A, SLC16A2, SLC17A7, SLC24A2, SLC25A12, SLC25A14,
SLC25A22, SLC2A1, SLC32A1, SLC35A2, SLC6A1, SLC6A8, SLC7A14, SLC9A6, SLC9A7, SLITRK2, SLITRK5, SMARCA2, SMARCE1, SMC1A, SMPX, SNRNP25, SNRPN, SNX12, SNX22, SOX3, SP100, SPAST, SPIN3, SPTAN1, SRGAP2,
SRGAP2B, SRGAP3, SRPX2, SST, SSTR2, ST3GAL3, STS, STX1B, STXBP1, STXBP2, STXBP5, SUOX, SV2C, SYN1, SYNGAP1, SYP, SYTL4, TAB3, TBC1D24, TBC1D3F, TBC1D5, TBCC, TBL1X, TBL1XR1, TBR1,
TCF4, TENM1, TENT5D, THAP1, TLR7, TMEM106B, TMEM126B, TMEM138, TMEM178B, TMEM218, TMEM35A, TOR3A, TP53, TP53RK, TRAPPC12, TRAPPC2, TRIM8, TRMT9B, TRPC5, TSC2, TSPAN7, TTLL10, TTLL4, TTLL5, TTLL8,
TUBA1A, TUBA1B, TUBA8, TUBB2B, TYR, UBA1, UBAP2, UBE2I, UBE3A, UBL4A, UNC80, UPRT, UROD, USP9X, VAPB, VCX3A, VPS26C, VRK1, VRK2, VRK3, VSIG1, WDFY3, WDR45, WWC3, WWOX,
XIAP, XKR4, YEATS2, YIPF6, ZDHHC15, ZDHHC9, ZEB2, ZMYND8, ZNF157, ZNF182, ZNF292, ZNF329, ZNF385D, ZNF41, ZNF507, ZNF804A, ZRSR2, ZRSR2P1
